Organism: Mus musculus (genes given as human orthologs)
Source: Harmonizome dataset MPO Gene-Phenotype Associations
Set type: phenotype
Association: gene-phenotype associations from phenotyping studies of knockout mice
Measurement: association by various assays depending on phenotype

Genes (52):
TLR2 TNFRSF9 CCR6 CCR1 TRPM2 BIRC3 IFNG MARCHF1 TLR6 TNFSF12 PTPN2 BCL3 APBA3 TNIP1 TRAFD1 DMD DUSP4 CLIC4 MSR1 SIRT7 STAT6 ITGAX CD300LF MAVS SAMSN1
IL15 AIRE GRN TRAF6 MEFV PILRB CD36 PINK1 TIPE2 CEBPB FLT3 NFKBID MAP4K1 SLC15A4 SPP1 TRIB1 HLA-DQB1 CD28 GADD45B SIGLEC1 PELI1 GPR34 TNFRSF10A NFKBIZ PTPN22
MYD88 LAT2

Set: abnormal interleukin-12 secretion
anomaly in the production or release of a heterodimeric cytokine that plays a role in innate and adaptive immune responses; it is produced by dendritic cells, macrophages and a variety of other immune cells and plays a role in the stimulation of interferon-gamma production by T-cells and natural killer cells (Mammalian Phenotype Ontology, MP_0008662)
Link: http://www.informatics.jax.org/searches/Phat.cgi?id=MP:0008662
